PMC3743449 F4
Homo sapiens, Enrichr library PFOCR Pathways 2023

Study: PMC3743449
Set type: genes read from a pathway figure of a published paper
Resource: https://pfocr.wikipathways.org/

Genes (11):
- TRAF1 (TNF receptor associated factor 1)
- TRF
- ICAM1 (intercellular adhesion molecule 1)
- VCP (valosin containing protein)
- IL1B (interleukin 1 beta)
- VCAM1 (vascular cell adhesion molecule 1)
- TF (transferrin)
- REL (REL proto-oncogene, NF-kB subunit)
- MMP2 (matrix metallopeptidase 2)
- XIAP (X-linked inhibitor of apoptosis)
- IFNG (interferon gamma)
